Set: cerebellar Purkinje cell differentiation
Species: Homo sapiens
Database: Harmonizome dataset GO Biological Process Annotations 2025
Description: The process in which neuroblasts acquire specialized structural and/or functional features that characterize the mature cerebellar Purkinje cell. Differentiation includes the processes involved in commitment of a neuroblast to a Purkinje cell fate. A Purkinje cell is an inhibitory GABAergic neuron found in the cerebellar cortex that projects to the deep cerebellar nuclei and brain stem. (Gene Ontology, GO_0021702)
Link: http://amigo.geneontology.org/amigo/term/GO:0021702
Set type: biological process
Association: gene-biological process associations from curated gene annotations
Measurement: association by literature curation

Genes (5):
AGTPBP1 ATP7A CEND1 FAIM2 LHX1
